# ovulation

Organism: Gallus gallus
Source: Gene Ontology annotations
Aspect: biological process
Evidence codes: IEA electronic annotation

The release of a mature ovum/oocyte from an ovary.

Genes annotated directly (1):
- NRIP1 (nuclear receptor interacting protein 1): involved in, IEA

Identifier: GO:0030728
Parent terms: is a multicellular organismal reproductive process; part of female gamete generation
Child terms with annotated genes: ovulation from ovarian follicle (1)
